Set: GOMF_DNA_APURINIC_OR_APYRIMIDINIC_SITE_ENDONUCLEASE_ACTIVITY
Species: Homo sapiens
Database: MSigDB 2026.2.Hs, GO molecular function
Description: DNA-(apurinic or apyrimidinic site) endonuclease activity
Exact source: GO:0003906

Members (16):
- XRCC5 (X-ray repair cross complementing 5)
- ALKBH1 (alkB homolog 1, histone H2A dioxygenase)
- NEIL1 (nei like DNA glycosylase 1)
- HMGA1 (high mobility group AT-hook 1)
- TATDN3 (TatD DNase domain containing 3)
- APLF (aprataxin and PNKP like factor)
- HMGA2 (high mobility group AT-hook 2)
- APEX1 (apurinic/apyrimidinic endodeoxyribonuclease 1)
- NTHL1 (nth like DNA glycosylase 1)
- APEX2 (apurinic/apyrimidinic endodeoxyribonuclease 2)
- NEIL3 (nei like DNA glycosylase 3)
- NEIL2 (nei like DNA glycosylase 2)
- XRCC6 (X-ray repair cross complementing 6)
- RPS3 (ribosomal protein S3)
- POLB (DNA polymerase beta)
- OGG1 (8-oxoguanine DNA glycosylase)
